snoRNA splicing
Saccharomyces cerevisiae S288C, Gene Ontology annotations

The process of removing sections of a primary snoRNA transcript to remove sequences not present in the mature form of the snoRNA and joining the remaining sections to form the mature form of the snoRNA.

Identifier: GO:0034247
Parent terms: is a RNA splicing; is a sno(s)RNA processing
Aspect: biological process
Evidence codes: IMP mutant phenotype

Genes annotated directly (4):
- PRP4 (U4/U6-U5 snRNP complex subunit PRP4): involved in, IMP (has input SNR17A; has input SNR17B) PMID:8202378
- CWC24 (U2-type spliceosomal complex subunit CWC24): involved in, IMP PMID:17974558; IMP PMID:23029180
- YSH1 (cleavage polyadenylation factor subunit YSH1): involved in, IMP PMID:18971324
- PRP2 (DEAH-box RNA-dependent ATPase PRP2): involved in, IMP PMID:24442613
